Set: chondroitin sulfate biosynthetic process (GO:0030206)
Species: Danio rerio
Database: FishEnrichr library GO Biological Process GeneRIF
Set type: genes linked to the term through PubMed papers that mention both

Genes (11):
- b3gat3 (beta-1,3-glucuronyltransferase 3 (glucuronosyltransferase I))
- chsy1 (chondroitin sulfate synthase 1)
- dpt (dermatopontin)
- ext2 (exostosin glycosyltransferase 2)
- extl3 (exostosin like glycosyltransferase 3)
- fam20b (FAM20B glycosaminoglycan xylosylkinase)
- fosab (Fos proto-oncogene, AP-1 transcription factor subunit b)
- lum (lumican)
- uxs1 (UDP-glucuronate decarboxylase 1)
- vwa2 (von Willebrand factor A domain containing 2)
- xylt1 (xylosyltransferase I)
